NAD(P)HX epimerase activity
Xenopus laevis, Gene Ontology annotations

Catalysis of the reactions: (6R)-NADHX = (6S)-NADHX and (6R)-NADPHX = (6S)-NADPHX.

Identifier: GO:0052856
Parent terms: is a racemase and epimerase activity
Aspect: molecular function
Evidence codes: IEA electronic annotation

Genes annotated directly (1):
- naxe.L (NAD(P)HX epimerasen L homeolog): enables, IEA
